# Alpha6Beta4Integrin

Organism: Homo sapiens
Source: NetPath, Enrichment Map gene sets

Genes (58):
SMAD2 EIF4E TP73 ERBIN EIF6 RHOA PTPN11 ERBB2 PIK3CA MAPK1 PAK1 MAPK3 ITGB4 YWHAB SHC1 MTOR LAMA3 RAC1 LAMC2 MAPK14 LAMA5 CD151 YWHAQ PIK3R3 DST
CASP3 PIK3CD RPSA PRKCA SFN IRS1 FYN YWHAZ PLEC FOS PIK3R1 SRC EPHB2 EIF4EBP1 LAMB3 LAMB2 PIK3R2 NTN1 GRB2 LAMC1 HEL2 LAMB1 YES1 EGFR COL17A1
ITGA6 HEL113 JUN BAD RTKN CLCA1 MST1R MYLK3
